Organism: Homo sapiens
Source: Enrichr library Descartes Cell Types and Tissue 2021
Set type: marker genes of a cell type
Resource: https://descartes.brotmanbaty.org/bbi/human-gene-expression-during-development/

Genes (115):
- ABCG8 (ATP binding cassette subfamily G member 8)
- ADAM29 (ADAM metallopeptidase domain 29)
- ADGRA1 (adhesion G protein-coupled receptor A1)
- AGBL4 (AGBL carboxypeptidase 4)
- AGBL4-IT1 (AGBL4 intronic transcript 1)
- AKAIN1 (A-kinase anchor inhibitor 1)
- ALPK2 (alpha kinase 2)
- ANKRD18A (ankyrin repeat domain 18A)
- ARC (activity regulated cytoskeleton associated protein)
- ASPDH (aspartate dehydrogenase domain containing)
- ATP6V1G2-DDX39B (ATP6V1G2-DDX39B readthrough (NMD candidate))
- BAIAP3 (BAI1 associated protein 3)
- BRINP1 (BMP/retinoic acid inducible neural specific 1)
- BTBD17 (BTB domain containing 17)
- C11orf87 (chromosome 11 open reading frame 87)
- C2CD4A (C2 calcium dependent domain containing 4A)
- CACNA1E (calcium voltage-gated channel subunit alpha1 E)
- CACNG3 (calcium voltage-gated channel auxiliary subunit gamma 3)
- CARTPT (CART prepropeptide)
- CCDC172 (coiled-coil domain containing 172)
- CCSER1 (coiled-coil serine rich protein 1)
- CDH18 (cadherin 18)
- CFAP46 (cilia and flagella associated protein 46)
- CFAP65 (cilia and flagella associated protein 65)
- CFAP90 (cilia and flagella associated protein 90)
- CHGA (chromogranin A)
- CNGA3 (cyclic nucleotide gated channel subunit alpha 3)
- CNTN3 (contactin 3)
- CNTNAP5 (contactin associated protein family member 5)
- COLGALT2 (collagen beta(1-O)galactosyltransferase 2)
- CPEB1 (cytoplasmic polyadenylation element binding protein 1)
- DNAI1 (dynein axonemal intermediate chain 1)
- DPY19L2P4 (DPY19L2 pseudogene 4)
- DRGX (dorsal root ganglia homeobox)
- ELAPOR1 (endosome-lysosome associated apoptosis and autophagy regulator 1)
- EPCIP (exosomal polycystin 1 interacting protein)
- FAM135B (family with sequence similarity 135 member B)
- FBXO2 (F-box protein 2)
- FUT9 (fucosyltransferase 9)
- GABBR2 (gamma-aminobutyric acid type B receptor subunit 2)
- GABRA1 (gamma-aminobutyric acid type A receptor subunit alpha1)
- GABRQ (gamma-aminobutyric acid type A receptor subunit theta)
- GALNTL6 (polypeptide N-acetylgalactosaminyltransferase like 6)
- GCGR (glucagon receptor)
- GCK (glucokinase)
- GLB1L3 (galactosidase beta 1 like 3)
- GLP1R (glucagon like peptide 1 receptor)
- GLRA3 (glycine receptor alpha 3)
- GLS2 (glutaminase 2)
- GOT1L1 (glutamic-oxaloacetic transaminase 1 like 1)
- GPR139 (G protein-coupled receptor 139)
- GRM7-AS3 (GRM7 antisense RNA 3)
- HS3ST2 (heparan sulfate-glucosamine 3-sulfotransferase 2)
- IDS (iduronate 2-sulfatase)
- IL13RA2 (interleukin 13 receptor subunit alpha 2)
- JAKMIP3 (Janus kinase and microtubule interacting protein 3)
- KCNJ6 (potassium inwardly rectifying channel subfamily J member 6)
- KCNK9 (potassium two pore domain channel subfamily K member 9)
- KCTD16 (potassium channel tetramerization domain containing 16)
- KISS1R (KISS1 receptor)
- KLHL1 (kelch like family member 1)
- KLK4 (kallikrein related peptidase 4)
- KSR2 (kinase suppressor of ras 2)
- KY (kyphoscoliosis peptidase)
- LINC00870 (long independently transcribed non-coding RNA 870)
- LMNTD1 (lamin tail domain containing 1)
- LRRC10B (leucine rich repeat containing 10B)
- MIR7-3HG (MIR7-3 host gene)
- MRAP2 (melanocortin 2 receptor accessory protein 2)
- NPAS4 (neuronal PAS domain protein 4)
- OPRM1 (opioid receptor mu 1)
- PACRG (parkin coregulated)
- PCSK2 (proprotein convertase subtilisin/kexin type 2)
- PENK (proenkephalin)
- PGPEP1L (pyroglutamyl-peptidase I like)
- PLCH2 (phospholipase C eta 2)
- PNMT (phenylethanolamine N-methyltransferase)
- POU2F3 (POU class 2 homeobox 3)
- PPP1R17 (protein phosphatase 1 regulatory subunit 17)
- PRLHR (prolactin releasing hormone receptor)
- PRR16 (proline rich 16)
- PURPL (p53 upregulated regulator of p53 levels)
- RASD2 (RASD family member 2)
- RD3 (RD3 regulator of GUCY2D)
- RET (ret proto-oncogene)
- RLIG1 (RNA 5'-phosphate and 3'-OH ligase 1)
- RN7SL164P (RNA, 7SL, cytoplasmic 164, pseudogene)
- RN7SL180P (RNA, 7SL, cytoplasmic 180, pseudogene)
- RNU6-103P (RNA, U6 small nuclear 103, pseudogene)
- RNU7-87P (RNA, U7 small nuclear 87 pseudogene)
- RPSAP57 (ribosomal protein SA pseudogene 57)
- SAPCD1-AS1 (SAPCD1 antisense RNA 1)
- SERTM2 (serine rich and transmembrane domain containing 2)
- SHISAL1 (shisa like 1)
- SLC16A11 (solute carrier family 16 member 11)
- SLC24A2 (solute carrier family 24 member 2)
- SLC35F3 (solute carrier family 35 member F3)
- SLC38A11 (solute carrier family 38 member 11)
- SLC6A17 (solute carrier family 6 member 17)
- SLC8A2 (solute carrier family 8 member A2)
- SMIM45 (small integral membrane protein 45)
- SORCS3 (sortilin related VPS10 domain containing receptor 3)
- ST18 (ST18 C2H2C-type zinc finger transcription factor)
- TAFA3 (TAFA chemokine like family member 3)
- TEKT1 (tektin 1)
- TGFBR3L (transforming growth factor beta receptor 3 like)
- TMEM114 (transmembrane protein 114)
- TMEM190 (transmembrane protein 190)
- TPBGL (trophoblast glycoprotein like)
- USH2A (usherin)
- VGF (VGF nerve growth factor inducible)
- VWA3A (von Willebrand factor A domain containing 3A)
- VWA5B1 (von Willebrand factor A domain containing 5B1)
- VWA5B2 (von Willebrand factor A domain containing 5B2)
- ZBBX (zinc finger B-box domain containing)

Gene list: Sympathoblasts in Adrenal
